sulfur dioxygenase activity
Rattus norvegicus, Gene Ontology annotations

Catalysis of the reaction: S-sulfanylglutathione + O2 + H2O = sulfite + glutathione + 2 H+.

Identifier: GO:0050313
Synonyms: sulphur dioxygenase activity
Parent terms: is a oxidoreductase activity, acting on single donors with incorporation of molecular oxygen, incorporation of two atoms of oxygen
Aspect: molecular function
Evidence codes: IEA electronic annotation; ISO sequence orthology

Genes annotated directly (1):
- Ethe1 (ETHE1, persulfide dioxygenase): enables, IEA; ISO
